Organism: Homo sapiens
Source: Harmonizome dataset TargetScan Predicted Nonconserved microRNA Targets
Set type: microRNA
Association: target gene-microRNA associations predicted using nonconserved miRNA seed sequences
Measurement: association by computational motif search

Genes (1011):
ABAT, ADCY3, N4BP2L2, EHMT2, NFYA, CYTH2, PLCD4, PLA2G12A, SFRP2, P2RX4, VPS53, MROH9, OLFML1, PRKD2, EML2-AS1, ACSF2, NPY4R, MZT2A, MZT2B, CLIC6, RHPN1, ZNF134, KCNK1, FNDC4, KRT1,
TMEM187, ZNF671, INCENP, NR2E3, IGDCC3, LCOR, DCAF17, NLRP12, ZNF619, NRSN1, DHRS9, GABARAP, CLCN7, CLCN6, CDK19, MUC21, ICOS, CRIP3, CD74, NPRL3, TMEM174, ZBTB42, LAMC2, DEGS2, QKI,
PAAF1, CPNE3, FAM167B, RNF217, PLAUR, PLPPR5, NSMCE2, ECT2L, DIPK2B, TRIM62, CIDEB, PRR13, L1TD1, CRACR2A, PLEK2, DMAC2, MASP1, APOBEC3D, APOBEC3F, APOBEC3C, PHF19, FAM13A, CHST7, SGSM3, FKBP1A,
UNC5C, JPT2, KRTAP10-7, TRMT44, CYTH3, HSD11B2, UBXN10, FGF1, SAMD7, STIMATE-MUSTN1, P2RX6, ADARB1, THBD, TMEM209, WDR45, UBL7, SRRM2, CHN2, RUFY4, F2R, FZD4, EXOSC5, CARNS1, FSTL4, PRAP1,
EVI5L, SMG7, TGM3, OSER1, LIN52, MMP13, GPR17, TSSK1B, SPDEF, MARVELD3, CENPT, LUZP1, UBE2O, GPR108, COL15A1, TRARG1, SH3RF1, DNASE2, ZNF234, SIRT2, HLA-DPB1, BRK1, BMP8B, CLSTN2, ZNF667,
DIS3L, C4orf46, TRIM10, EGFL7, SERPINA10, ZNF491, NECAB3, MAB21L4, HABP2, MICAL1, MLLT6, CXorf38, DAP, HOXC5, SLC19A4P, PRKCG, ZNF25, SSNA1, CREB3L3, THOC3, DPY19L1, ASIC4, TBX10, KCND1, MUSTN1,
OR51E1, HEY1, DIP2A, SRD5A2, CCDC78, PPP1R13L, BCL3, CPLX2, PLCD3, NCOA2, POGZ, FERMT3, GLB1L3, NADSYN1, CNGB3, MUC13, CYP4F22, DVL3, REST, DHFR2, POM121L12, DSN1, SMAD7, CTF1, LRRC47,
ZGPAT, TSPAN18, DLG3, CERCAM, JUP, BIN3, FLT4, SDC1, CAPS, ZFP36L1, TFR2, AFMID, PDE4DIP, SH3RF2, KAT8, TMEM63A, SFXN5, MORN3, TIMELESS, LCORL, CACNA1F, ZBTB46, LSM2, MUC6, THAP3,
ROBO3, CYP11B1, KRTAP10-10, TIMCC, ARHGDIG, ERBB4, LSM14A, TNFRSF1B, CLIP1, FYN, UROC1, IL27RA, SLC12A9, PPM1F, CASKIN2, METTL6, SCAMP4, ARMC5, TFF1, DHFR, PHIP, MAN1C1, GIPC1, CHST3, GGA1,
SYT6, SMPD4, KRTAP10-6, WWP1, BPNT2, SORCS3, USB1, ARL2BP, DNAJC11, RESP18, KIF21B, RAD54L2, CDT1, EXTL1, TTLL10, KCNK3, FBXO31, TTBK1, DOC2A, NGFR, SUFU, NDUFA11, PTPA, WDFY2, TESK1,
ST18, PYGM, CPTP, GPRC5A, SLC25A23, SLC25A25, ADAMTS10, ENTREP3, RRM2B, CCDC86, C19orf53, IL2RA, TTLL3, OR12D3, COA7, PSMC4, FOXI1, UNC13D, SMARCD3, TMEM151A, SLC6A4, BCAR1, CD7, RYR1, FAM153B,
MICAL3, ICA1, MBD1, CLDN3, SNX20, SNX27, DIS3L2, SF3A2, SEMA3G, DTYMK, C11orf21, PRPF40B, ZMYM3, ALX3, CAPN1, NFASC, TMEM255A, SLC7A1, PPFIA4, GOLGA6L6, PENK, RHBDD3, RFNG, GADD45B, HK2,
SCARF2, IL13, TMBIM1, ISY1, FAM163A, ADGRA1, KCNK7, PEAK3, DACT2, JMJD4, ARIH2, CEACAM19, ACTR1B, RELCH, USP22, JPH4, TMEM132E-DT, KCTD5, PSTPIP1, IQSEC2, FXYD7, FXYD4, SUGP2, VEGFA, TSPEAR,
DHX37, TPPP, CLEC16A, TBXT, PARD6G, MSI1, ETNK2, CNN1, CABLES2, KRTAP10-9, TRIM36, N4BP3, STING1, ATP11A, SLC6A9, BCAR3, SOX4, RALGPS1, GOLGA6L1, ULBP1, TMEM234, TFE3, SLC9A1, FAM131C, COPE,
HTR3A, AP1G2, GRAP, EEF2KMT, BDKRB2, ADRB3, KLHDC7A, MCRIP1, KRT85, CEP164, LIF, KCNA7, TMUB2, TPD52L2, NPTXR, ARHGEF37, PTDSS2, ALS2CL, GLG1, CBX2, KDM8, OTUB2, PHETA1, PHF21A, MTRF1,
CXCR4, PHYHIP, PSMD8, CEBPA, INSR, DUSP22, PPDPF, ARPC4, CARD11, TRPM5, LIMK1, UBOX5, IL18BP, WNT5A, FEM1A, RTEL1, CFLAR, LARP4B, MYO1C, TCAIM, CRP, TSC22D4, MYORG, SLC39A3, PECAM1,
MPPE1, OSBPL5, CCDC69, SH2D5, PACS1, ATP9B, FLYWCH1, PPARA, SOX1, ZNF322, P2RY8, PKNOX2, E2F2, C1orf87, UQCC1, SYK, MYOG, MVB12B, ZNF322P1, SLC71A1, LRRC75B, CPEB2, LMX1B, ZDHHC3, MRPL12,
FXN, HOXD9, MCAM, OTUD7B, KCNA6, SULF2, FAM174B, TMEM52, PISD, PIP4K2B, ABHD6, LRRFIP1, CDH2, TNRC18, TSEN34, NOS3, REEP6, MAPK8IP3, GSTO2, TTC31, TMEM215, XPO4, MAF1, EFR3B, EZH1,
HES2, PLXNA3, HMG20B, VCL, CHD1L, TSHZ2, CD68, TNFAIP3, PRMT2IP, ZNF236, UQCRHL, DNALI1, PJA2, SLC25A44, FDXR, TNFSF14, SYNPO2L, PLXDC1, DDX41, ENPEP, SLC26A1, HMGXB3, SLC6A19, SIX3, TPBGL,
CAPN15, KLHL30, PTPRF, FCGR2C, UNK, UBL4B, SLC9A5, LZTS1, DNMBP, CNTFR, RMND5A, DDTL, FOXK1, RASD1, SCP2, MYPN, DENND11, ANO6, SLC1A5, DPP9, CLDN19, FKBP9, FOXN2, HPGDS, ABLIM2,
HGSNAT, GLDC, KCTD10, MAPKAPK2, CXADR, MCCD1, FOXE1, PNPO, C2CD4C, GTF3C4, LINC02898, COL18A1, SLC13A2, LCE6A, RFX1, MBOAT7, HS3ST4, UGT3A1, HIP1, EIF4E3, WDR77, TRIM26, MAPK13, LRRFIP2, SLITRK1,
FLCN, GRIK5, MSANTD1, GUCA2A, GALNT9, KIF1A, RHOJ, TP53INP2, SH3GL1, C6orf89, NMUR1, TCEAL8, ATP8B3, CPSF2, SMIM3, FBXW2, NT5DC3, UNC13A, AIFM2, NRAS, TNK2, TMT1B, TP53RK, ZNF662, EGFR,
AGTRAP, PNMA8B, USH1G, ELAVL3, FAM43A, FBXO44, PAK1, FCGR2A, HEMK1, TVP23C, TAB1, ACP3, RER1, RANBP3, YARS2, ZNF865, SNAPIN, STX1A, HS1BP3, MAN2C1, CAVIN1, LRRC27, GGA3, PLA2G6, ABLIM3,
SLC35F1, RAPGEF1, NPLOC4, PPAN, B9D2, NR5A2, PPIF, MXRA5, C6orf132, LRRC15, KLK11, NFATC4, CYP26B1, DCAF8, SRCAP, TSKU, SYPL2, POLDIP3, ZNF672, GCM1, MIR1915HG, CELSR1, C10orf95, DDX51, RARRES2,
ZNF488, CEP41, SAXO2, SDC3, DGKQ, MDFI, TENM4, GPAT2, PRDM2, PLXNA4, GID4, PCGF2, ZBTB39, NOC4L, OXCT2, KIAA0930, C1orf21, TFB1M, RCCD1, IL17RD, HADHA, MARCHF1, NME4, GBF1, PKD1L2,
ADAMTS6, KBTBD13, SPSB1, KIAA0232, STAC, FAM234A, LINC03040, SIM2, SCRT1, LMF1, PODXL, RUNX1, NAIP, ORC2, MCMDC2, CCDC40, FBXO21, KIFAP3, SCAMP5, SLC25A4, USP42, TPRG1L, SPCS3, ST6GALNAC2, SELENOM,
SPATA12, PDXK, EEIG1, GPR65, KLHDC8A, FCRLA, TOM1L2, SIRPG, KLK6, PRDM9, GRIN3A, THAP1, NRIP2, PHF8, CNKSR1, ZBED4, NR2C2AP, CLXN, PSMD5, ACSF3, RAB40C, ZHX2, TTYH3, ACE, FCN1,
ZMYND15, LINC02908, ARHGEF2, JPH3, CGGBP1, CYP2W1, SAR1B, PIAS3, PADI1, BANF1, AMACR, PSMD9, GRM2, CORO2B, TTC9, CHDH, IL2RB, HLA-DRB3, AGFG2, NAPB, GLIS3, PTGER3, BSN, ADAMTSL2, VAMP2,
LDLRAP1, SRARP, LILRB4, PACS2, AKT1, TIMM17B, PLVAP, RNPEPL1, NKX2-1, RAB11B, PA2G4, VASH1, RNF26, RING1, GPR84, MMD2, POP4, FCMR, DOK2, C10orf53, CNIH3, RD3, PLG, OTP, CYFIP2,
ELP6, EEIG2, CALU, UBL4A, AGAP2, DIPK1B, PTDSS1, TECPR2, HM13, PRAF2, SC5D, CYSLTR2, CDC20B, FEZF2, RORC, APOL3, APOL2, SYNRG, MKS1, MED9, PFKFB3, LYPLA2, TNFSF9, MRPL22, TPCN2,
CMTR1, HLA-DRB4, TBC1D5, MROH6, TNS1, BAAT, ANKRD16, KHSRP, SLC30A2, BCL7A, LILRB5, MREG, PNMA3, RAB9B, LDOC1, SLC26A9, GPR55, BYSL, CD4, MPRIP, TMEM92, RAB11FIP3, RAB11FIP4, FCER2, ARHGAP1,
BAZ2A, AR, CLSTN3, GSS, ZBTB21, PDCD6IP, CFAP251, ZNF585A, QTGAL, CC2D1A, CAVIN4, ARC, DLGAP4, ZNF304, PCSK1, CPXM2, PRSS33, GATAD1, RBM20, DMRTA2, CDRT4, IL1B, SORCS1, ODF4, KCTD21,
DIAPH1, TNFRSF25, ST6GAL1, MAP3K13, AMOTL2, MFHAS1, AQP8, NEUROG1, CCDC157, TP53AIP1, GRK2, ZNF816-ZNF321P, TMEM182, PIP4K2A, CSF3R, FAM53C, TYK2, JUN, RNF222, KCNJ10, NOS2, MXD3, NAT16, ADM2, DHODH,
SETD1B, GPD2, KHK, BMERB1, PFKFB2, ZNF561, ETV5, ETV7, NRXN1, RASSF8, B3GNT3, HLA-DRB5, CBY2, SFTPB, AVPR2, SLC39A1, HECTD4, SFXN2, MED11, SLC30A4, KSR1, APOA2, OSR2, WDTC1, SYNJ2BP,
SPRY4, BORCS6, CNTNAP5, ACVR1B, NECTIN4, ASB16-AS1, PRELP, TVP23C-CDRT4, SLC6A7, FMNL3, HRH1, CPPED1, C1orf216, CDX2, UBAP1, MTMR3, CDC42BPA, NOB1, LAMA3, FCAMR, RASD2, SHROOM4, FKBP5, PROP1, SLC18A3,
ADCY6, RAB6B, ERVV-1, NCOA3, MDGA1, PPP1R14D, AEBP1, LRRN2, CIAO2B, CAMKMT, GOLPH3L, CDR2L, MRPL49, CTNS, HMOX2, FOXO1, AK3, APOL1, SMG6, RHOC, SNAI1, FGF9, PRDM1, MINK1, TMC8,
RASSF2, CDK17, EFTUD2, VPS26B, NT5C2, ZNF239, GDNF, PAX5, TUBB4A, ATXN2, EPS8L3, CD209, MOCS1, PLCG1, LCE1E, FGD3, VTN, CHADL, SOX8, PLEKHG2, SERPINH1, LURAP1, SRC, BICD2, LYSMD1,
HOXC9, HAP1, ANO1, ALDOB, SFTPA1, PTPN18, CYP2D6, THRA, FANCM, RHBDD2, ITGA11, SLCO1A2, GPN1, BMS1, TMEM130, KDF1, ADAM8, PRM2, MYPOP, MAMDC2, DYDC2, CSNK1G3, LRRC42, ODAD3, PHC1,
CABP5, CPD, PDGFRB, PDGFRL, SLITRK5, UTP25, LAMP2, FAM117A, CLCNKA, CLCNKB, TMPRSS13, DDX52, LANCL1, PITX1, R3HDM2, ZC2HC1C, G6PC2, FBRS, MAP3K3, PROM2, IDH3G, ZNF768, CLLU1, PRELID2, DNAJA3,
ZFAND3, B3GNT6, LINC02875, PER3, PAIP2B, TMEM63C, WLS, LIN37, TBR1, PRKAB2, DRICH1, PI16, CTRL, FBRSL1, INHBC, ENPP7, UPK3B, GPR3, UCK2, FAM170B, ASPHD2, MEOX1, ACP2, C1QTNF1, FURIN,
RBM42, MSH5, TNPO3, IQGAP3, ABR, DNAJC30, MELTF, PHF13, PANK4, TNFRSF11A, SFTPA2

Gene set: hsa-miR-4731-5p
Link: http://www.targetscan.org/cgi-bin/targetscan/vert_70/targetscan.cgi?mirg=hsa-miR-4731-5p
